Structure: ABprapaaapa
Species: Caenorhabditis elegans
Database: Alliance of Genome Resources curated wild-type expression
Description: embryonic cell
Identifier: WBbt:0006633
Parent terms: is a embryonic cell

Genes expressed here (3):
- egl-18 (Putative transcription factor egl-18): (Nematoda Life Stage, in situ reporter) PMID:11532911
- elt-6 (Transcription factor elt-6): (Nematoda Life Stage, in situ reporter) PMID:11532911
- ten-1 (EGF-like domain-containing protein;Teneurin-1;Tox-GHH domain-containing protein): (Nematoda Life Stage, in situ reporter) PMID:15936327
